GO term: fructokinase activity
Species: Bos taurus
Database: Gene Ontology annotations
Description: Catalysis of the reaction: ATP + D-fructose = ADP + D-fructose 6-phosphate.
Identifier: GO:0008865
Parent terms: is a hexokinase activity
Aspect: molecular function
Evidence codes: IBA biological aspect of ancestor; IEA electronic annotation; ISS sequence or structural similarity

Genes annotated directly (3):
- HKDC1 (hexokinase domain containing 1): enables, IBA
- HK1 (hexokinase 1): enables, IBA; ISS; IEA
- HK3 (hexokinase 3): enables, IBA
